Organism: Homo sapiens
Source: Enrichr library DisGeNET
Set type: genes associated with a disease
Resource: https://www.disgenet.org

Genes (24):
ESR1, FGFR2, PIK3CA, NME1, LMNA, CLDN4, LGR6, MSH2, MMP9, BRCA1, ERBB2, MLH1, CCL27, MAP3K1, PRLR, CDH1, CLDN7, CISH, TWIST1, CBFB, TP53, PGR, MIR375, HBG1

Gene set: Non-infiltrating lobular carcinoma
